Set: synapse assembly (GO:0007416)
Species: Drosophila melanogaster
Database: FlyEnrichr library GO Biological Process GeneRIF Predicted zscore
Set type: genes predicted for the term from their co-expression with genes already linked to it

Genes (37):
Inx3 wit comm wnd esn mle msl-2 Ada2a ths chn bchs Ephrin trn Shal Acn dlg1 CASK Zyx Galphao unc-104 Sxl emc TBPH exd Ten-a
Nlg2 Lar shi Cip4 AGO1 Eph RabX4 Wnt5 Sema2b fwe aPKC Psi
